# (E)-DIBENZYLIDENEACETONE

Organism: Homo sapiens
Source: DGIdb

Targets (7):
- ATXN2 (ataxin 2): DTC
- ALDH1A1 (aldehyde dehydrogenase 1 family member A1): DTC
- MAPT (microtubule associated protein tau): DTC
- POLH (DNA polymerase eta): DTC
- RECQL (RecQ like helicase): DTC
- GMNN (geminin DNA replication inhibitor): DTC
- VDR (vitamin D receptor): DTC
